# NONMMUG036015

Organism: Mus musculus
Source: miEAA, NPInter mature

microRNAs (9):
mmu-miR-130b-3p, mmu-miR-6394, mmu-miR-6389, mmu-miR-6382, mmu-miR-6341, mmu-miR-721, mmu-miR-301a-3p, mmu-miR-351-5p, mmu-miR-301b-3p
